GLRB (Homo sapiens): relations recorded in curated interaction databases

GLRB interacts with APP (BioGRID) [PMID 21244100]; ASIC4 (IntAct/BioGRID) [PMID 28514442, 33961781]; BTNL8 (IntAct/BioGRID) [PMID 26186194, 28514442, 33961781]; CD3D (BioGRID) [PMID 33961781]; CHRNA3 (IntAct/BioGRID) [PMID 28514442, 33961781]; CHRNA4 (BioGRID) [PMID 33961781]; CHRNB4 (BioGRID) [PMID 33961781]; CLEC2D (IntAct/BioGRID) [PMID 28514442, 33961781]; CLRN2 (BioGRID) [PMID 33961781]; DPM2 (BioGRID) [PMID 33961781]; DUOXA2 (BioGRID) [PMID 33961781]; EPHA4 (IntAct) [PMID 31413325]; GABRA3 (IntAct/BioGRID) [PMID 28514442, 33961781]; GAPDHS (BioGRID) [PMID 33961781]; GFRA3 (BioGRID) [PMID 33961781]; GLRA1 (IntAct) [PMID 35526563]; GLRA3 (BioGRID) [PMID 33961781]; GP9 (BioGRID) [PMID 33961781]; GPHN (BioGRID/HPRD) [PMID 7546736, 33961781]; GPIHBP1 (BioGRID) [PMID 33961781]; GRIA3 (IntAct/BioGRID) [PMID 28514442, 33961781]; HDLBP (IntAct/BioGRID) [PMID 30021884]; HFE (BioGRID) [PMID 33961781]; HPN (BioGRID) [PMID 33961781]; HTR3B (BioGRID) [PMID 33961781].
GLRB interacts with HYOU1 (BioGRID) [PMID 33961781]; KLRC1 (BioGRID) [PMID 33961781]; MARCHF6 (BioGRID) [PMID 33961781]; NEMP1 (IntAct/BioGRID) [PMID 28514442, 33961781]; NRN1 (IntAct/BioGRID) [PMID 28514442, 33961781]; OR4N2 (BioGRID) [PMID 33961781]; PSCA (BioGRID) [PMID 33961781]; RANBP9 (IntAct/BioGRID) [PMID 18555800]; RNF133 (BioGRID) [PMID 33961781]; SCN4A (BioGRID) [PMID 33961781]; SLC22A2 (BioGRID) [PMID 33961781]; TCTN2 (IntAct/BioGRID) [PMID 28514442, 33961781]; TMPRSS11B (IntAct/BioGRID) [PMID 28514442, 33961781]; TNIP2 (BioGRID) [PMID 27609421]; TSPAN16 (BioGRID) [PMID 33961781]; TTYH1 (BioGRID) [PMID 33961781]; VMA21 (BioGRID) [PMID 33961781].
GLRB is in a complex with GLRA1 (IntAct/CORUM) [PMID 14681455, 22973015, 35526563, 36016557]; GLRA2 (IntAct) [PMID 14681455, 35526563, 36016557]; GLRA3 (IntAct) [PMID 14681455, 35526563, 36016557].